# head morphogenesis (GO:0060323)

Organism: Drosophila melanogaster
Source: FlyEnrichr library GO Biological Process GeneRIF
Set type: genes linked to the term through PubMed papers that mention both

Genes (14):
- ey (eyeless)
- vvl (ventral veins lacking)
- gl (glass)
- Chro (Chromator)
- Taf10 (TBP-associated factor 10)
- Atf3 (Activating transcription factor 3)
- Taf10b (TBP-associated factor 10b)
- hb (hunchback)
- east (enhanced adult sensory threshold)
- Mgtor (Megator)
- E2f1 (E2F transcription factor 1)
- grh (grainy head)
- fkh (fork head)
- cindr (CIN85 and CD2AP related)
